Gene set: PMC7041704-JEM 20180649 TableS1.xlsx-IL10 Rescued LPS downregulated-Unnamed 6 IRF6
Species: Homo sapiens
Database: Enrichr library Rummagene transcription factors
Study: PMC7041704
Set type: gene sets mined from supplementary tables of open-access papers
Resource: https://rummagene.com/

Genes (300):
GBP5, ALDH2, CTSK, APOL1, GPR68, CD70, IFIT1B, FUCA1, TAP1, IFITM3, USP41P, IFIT1, GMPR, MMP19, GBP3, NCEH1, GBP1, PABIR3, OGFR, TNFSF10, ANTXR2, TRIM14, CRACD, PPM1K, CD1D,
PAX5, RRAD, CSF2, IFIH1, UBE2L6, ATF5, IFI27L2, CYTH1, TMEM52B, PSME2, HTR2B, SLCO3A1, SASH1, NT5C3A, TRIM69, NCOA7, AIM2, ATP6V1H, TNFRSF9, HSH2D, IRF1, SLCO5A1, ZNF91, SAMD9L, HDX,
NBN, CASP7, TRIM21, APOBEC3G, HELZ2, ZNFX1, EXOC3L1, CSF1, CXCL5, TNFSF13B, IQGAP2, SEMA4D, CD38, OASL, UBA7, HORMAD1, DTX4, CD80, TDRD7, APOL6, PARP9, SP100, CKB, OAS3, RBM43,
MX2, APOL4, CYRIA, ABTB2, PSMB8, LAMP3, PARP10, HIC1, CEACAM5, IDO2, DGLUCY, SP140L, PRKD2, ATP6V0D2, SYN1, IFI44, PSG7, TFEC, CEACAM1, APOL2, PNPT1, NEURL3, CXCL10, PSAP, RIGI,
CEACAM6, DNAJB6, PSG6, RTP4, PLA2G7, SAMD4A, SDS, CLDN1, PML, PHACTR4, SEMA4A, DDX60, HESX1, SAMHD1, ZNF729, TMEM150B, RSAD2, NR1H3, APOL3, PSG8, IL36G, FPR2, ELF3, TRIM25, PDZD2,
EFNA1, CLEC4E, FPR3, LPXN, BCL2L14, SIGLEC1, NCF2, MSANTD3, HLA-DQA1, CCL1, TMEM268, LTA, SP140, B3GNT2, CD40, ZNF99, NMI, ISG15, EXOC3L4, RASGRP3, IL15, IFITM1, CAMK1G, XAF1, CCL5,
RUBCN, STX17, GALNT3, CEACAM7, STAT2, DUSP5, LY6E, LGALS9B, DHX58, MX1, FAM111A, CFAP161, PARP12, TMEM140, PLA2G4A, MT1X, RBCK1, RPS6KA5, APOBEC3F, CACNA1I, NUB1, ADAR, CGAS, PSG1, TAP2,
CAPG, ITGB8, PSG9, TOR1B, VSNL1, MASTL, IFIT2, MED25, WARS1, STAP1, IRF7, CMTR1, IL12B, GBP2, APOBEC3B, GADD45G, APOBR, IFI27, SLC16A6, APOBEC3H, CYP19A1, GRIP2, CXCL6, RHCG, OAS1,
TMPRSS13, NUPR1, PSG4, TMEM123, RET, HERC6, CPED1, GJB2, CXCL9, CCR7, HPSE, DTX3L, ISG20, EPSTI1, CD69, TCIM, SOCS2, PARP14, IDO1, STAT1, IL27, XRN1, CNP, IFIT3, ZC3HAV1,
ZP3, DENND1B, PRDM1, NTN1, SSTR2, ABCA6, PATL2, IFNLR1, GPD2, CEP135, RIPK2, ACP5, ALCAM, IL15RA, MLKL, IFI35, C1QTNF1, PITPNM3, IFI27L1, IL4I1, HLA-DQA2, MSC, JAK2, SP110, TRIM56,
IL23A, USP18, BAALC, ZNF107, CYB561A3, SHFL, PSMB9, TMEM171, CCL22, OAS2, IFI44L, CXCL11, IGSF8, RAB7B, NUAK2, NKX3-1, NLRC5, ATP10A, SCARB2, SIGLECL1, LYZ, DYNLT1, SMCHD1, SLC7A2, ZNF208,
SLFN5, LGALS9C, MPEG1, SIGLEC24P, CMPK2, UNC93B1, PDGFRL, GTPBP1, CCL8, APOBEC3D, TLR3, BATF2, OLR1, RNF213, PSG3, EIF2AK2, CFP, LGALS9, BTC, NECTIN2, GM2A, MOV10, TRAFD1, CRLF2, MT2A
